GO term: MAP kinase tyrosine/serine/threonine phosphatase activity
Species: Gallus gallus
Database: Gene Ontology annotations
Description: Catalysis of the reaction: MAP kinase serine/threonine/tyrosine phosphate + H2O = MAP kinase serine/threonine/tyrosine + phosphate.
Identifier: GO:0017017
Synonyms: dual-specificity MAP kinase phosphatase activity
Parent terms: is a protein tyrosine/serine/threonine phosphatase activity; is a MAP kinase phosphatase activity
Aspect: molecular function
Evidence codes: IBA biological aspect of ancestor; IEA electronic annotation

Genes annotated directly (3):
- DUSP10 (dual specificity phosphatase 10): enables, IEA; IBA
- DUSP8 (dual specificity phosphatase 8): enables, IEA; IBA
- DUSP16 (dual specificity phosphatase 16): enables, IEA; IBA

Genes annotated directly: enables, IEA (8):
- DUSP1 (dual specificity phosphatase 1)
- DUSP14 (dual specificity phosphatase 14)
- DUSP21 (dual specificity phosphatase 21)
- DUSP28 (dual specificity phosphatase 28)
- DUSP4 (dual specificity phosphatase 4)
- DUSP5 (dual specificity phosphatase 5)
- DUSP6 (dual specificity phosphatase 6)
- DUSP7 (dual specificity phosphatase 7)
